Organism: Mus musculus
Source: Alliance of Genome Resources curated wild-type expression (part 1 of 2)
Aspect: anatomical structure
Further genes annotated only to more specific terms: 4579

Genes expressed here (1109):
- Aacs: (TS22, RNA in situ) PMID:14681479
- Aars1: (TS22, RNA in situ) PMID:14681479
- Aatf: (TS22, RNA in situ) PMID:14681479
- Abat (4-aminobutyrate aminotransferase): (TS22, RNA in situ) PMID:14681479
- Abca7: (TS22, RNA in situ) PMID:14681479
- Abcb8: (TS22, RNA in situ) PMID:14681479
- Abcb9: (TS22, RNA in situ) PMID:14681479
- Abcc1: (TS22, RNA in situ) PMID:14681479
- Abcc9: (TS22, RNA in situ) PMID:14681479
- Abcd2: (TS22, RNA in situ) PMID:14681479
- Abcd3: (TS22, RNA in situ) PMID:14681479
- Abcf2: (TS22, RNA in situ) PMID:14681479
- Abcg1: (TS22, RNA in situ) PMID:14681479
- Abl1: (TS22, RNA in situ) PMID:14681479
- Abracl: (TS22, RNA in situ) PMID:14681479
- Acaa1a: (TS22, RNA in situ) PMID:14681479
- Acaa2: (TS22, RNA in situ) PMID:14681479
- Acaca: (TS22, RNA in situ) PMID:14681479
- Acad8: (TS22, RNA in situ) PMID:14681479
- Acad9: (TS22, RNA in situ) PMID:14681479
- Acadl: (TS22, RNA in situ) PMID:14681479
- Acadm: (TS22, RNA in situ) PMID:14681479
- Acadsb: (TS22, RNA in situ) PMID:14681479
- Acadvl (acyl-Coenzyme A dehydrogenase, very long chain): (TS22, RNA in situ) PMID:14681479
- Acat2: (TS22, RNA in situ) PMID:14681479
- Ache: (TS22, RNA in situ) PMID:14681479
- Acly: (TS22, RNA in situ) PMID:14681479
- Aco1: (TS22, RNA in situ) PMID:14681479
- Aco2: (TS22, RNA in situ) PMID:14681479
- Acot1: (TS22, RNA in situ) PMID:14681479
- Acot2 (acyl-CoA thioesterase 2): (TS22, RNA in situ) PMID:14681479
- Acot4: (TS22, RNA in situ) PMID:14681479
- Acot7: (TS22, RNA in situ) PMID:14681479
- Acp1: (TS22, RNA in situ) PMID:14681479
- Acp5: (TS22, RNA in situ) PMID:14681479
- Acsl3: (TS22, RNA in situ) PMID:14681479
- Acsl4: (TS22, RNA in situ) PMID:14681479
- Acsl5: (TS22, RNA in situ) PMID:14681479
- Acss2: (TS22, RNA in situ) PMID:14681479
- Actc1: (TS22, RNA in situ) PMID:14681479
- Actr10: (TS22, RNA in situ) PMID:14681479
- Adamts1: (TS22, RNA in situ) PMID:14681479
- Adar: (TS22, RNA in situ) PMID:14681479
- Adat1: (TS22, RNA in situ) PMID:14681479
- Adcy1: (TS22, RNA in situ) PMID:14681479
- Adcy4: (TS22, RNA in situ) PMID:14681479
- Adcy6: (TS22, RNA in situ) PMID:14681479
- Adcy7: (TS22, RNA in situ) PMID:14681479
- Adgre1: (TS24, immunohistochemistry) PMID:17628549
- Adh5: (TS22, RNA in situ) PMID:14681479
- Adi1: (TS22, RNA in situ) PMID:14681479
- Adk: (TS22, RNA in situ) PMID:14681479
- Adsl (adenylosuccinate lyase): (TS22, RNA in situ) PMID:14681479
- Adss2: (TS22, RNA in situ) PMID:14681479
- Aff1: (TS22, RNA in situ) PMID:14681479
- Aff3: (TS22, RNA in situ) PMID:14681479
- Aff4: (TS22, RNA in situ) PMID:14681479
- Ager: (TS24, immunohistochemistry) PMID:19679874
- Agk: (TS22, RNA in situ) PMID:14681479
- Agpat3: (TS22, RNA in situ) PMID:14681479
- Agpat5: (TS22, RNA in situ) PMID:14681479
- Agps: (TS22, RNA in situ) PMID:14681479
- Ahcy: (TS22, RNA in situ) PMID:14681479
- Ahcyl1: (TS22, RNA in situ) PMID:14681479
- Ak2: (TS22, RNA in situ) PMID:14681479
- Ak3: (TS22, RNA in situ) PMID:14681479
- Ak4: (TS22, RNA in situ) PMID:14681479
- Akap8: (TS22, RNA in situ) PMID:14681479
- Akna: (TS22, RNA in situ) PMID:14681479
- Akr1a1: (TS22, RNA in situ) PMID:14681479
- Akr1b1: (TS22, RNA in situ) PMID:14681479
- Akr1c6: (TS22, RNA in situ) PMID:14681479; (TS23, RNA in situ) PMID:21267068
- Aldh1a2 (aldehyde dehydrogenase family 1, subfamily A2): (TS22, RNA in situ) PMID:14681479
- Aldh1a3: (TS22, RNA in situ) PMID:14681479
- Aldh1b1: (TS22, RNA in situ) PMID:14681479
- Aldh1l1: (TS22, RNA in situ) PMID:14681479
- Aldh2: (TS22, RNA in situ) PMID:14681479
- Aldh3a2: (TS22, RNA in situ) PMID:14681479
- Aldh4a1: (TS22, RNA in situ) PMID:14681479
- Aldh7a1: (TS22, RNA in situ) PMID:14681479
- Aldh9a1: (TS22, RNA in situ) PMID:14681479
- Aldoa (aldolase A, fructose-bisphosphate): (TS22, RNA in situ) PMID:14681479
- Alg10: (TS22, RNA in situ) PMID:14681479
- Alg2: (TS22, RNA in situ) PMID:14681479
- Alg8: (TS22, RNA in situ) PMID:14681479
- Alox12e: (TS22, RNA in situ) PMID:14681479
- Amd1: (TS22, RNA in situ) PMID:14681479
- Amd2: (TS22, RNA in situ) PMID:14681479
- Ano1: (TS22, RNA in situ) PMID:14681479
- Anp32a: (TS22, RNA in situ) PMID:14681479
- Anpep: (TS22, RNA in situ) PMID:14681479
- Anxa11: (TS22, RNA in situ) PMID:14681479
- Ap2m1: (TS22, RNA in situ) PMID:14681479
- Apobec3: (TS22, RNA in situ) PMID:14681479
- Apoe: (TS22, RNA in situ) PMID:14681479
- App: (TS22, RNA in situ) PMID:14681479
- Aprt: (TS22, RNA in situ) PMID:14681479
- Arf3: (TS22, RNA in situ) PMID:14681479
- Arf6: (TS23, RNA in situ) PMID:21069828
- Arg1: (TS25, RNA in situ) PMID:12049781; (TS23, RNA in situ) PMID:12049781
- Arg2 (arginase type II): (TS22, RNA in situ) PMID:14681479
- Arhgap11a: (TS22, RNA in situ) PMID:14681479
- Arhgap5: (TS22, RNA in situ) PMID:14681479
- Arid1a: (TS22, RNA in situ) PMID:14681479
- Arid1b: (TS22, RNA in situ) PMID:14681479
- Arid5a: (TS22, RNA in situ) PMID:14681479
- Asl: (TS22, RNA in situ) PMID:14681479
- Aspa: (TS22, RNA in situ) PMID:14681479
- Ass1: (TS22, RNA in situ) PMID:14681479
- Atf5: (TS22, RNA in situ) PMID:14681479
- Atf6b: (TS22, RNA in situ) PMID:14681479
- Atic: (TS22, RNA in situ) PMID:14681479
- Atm: (TS22, RNA in situ) PMID:14681479
- Atp1a1: (TS22, RNA in situ) PMID:14681479
- Atp1b1: (TS22, RNA in situ) PMID:14681479
- Atp1b3: (TS22, RNA in situ) PMID:14681479
- Atp2b3: (TS22, RNA in situ) PMID:14681479
- Atp5f1a: (TS22, RNA in situ) PMID:14681479
- Atp5f1b: (TS22, RNA in situ) PMID:14681479
- Atp5f1c: (TS22, RNA in situ) PMID:14681479
- Atp5f1d: (TS22, RNA in situ) PMID:14681479
- Atp5mc1: (TS22, RNA in situ) PMID:14681479
- Atp5mc3: (TS22, RNA in situ) PMID:14681479
- Atp5me: (TS22, RNA in situ) PMID:14681479
- Atp5mf: (TS22, RNA in situ) PMID:14681479
- Atp5mg: (TS22, RNA in situ) PMID:14681479
- Atp5pb: (TS22, RNA in situ) PMID:14681479
- Atp5pd: (TS22, RNA in situ) PMID:14681479
- Atp5pf: (TS22, RNA in situ) PMID:14681479
- Atp6v1d: (TS22, RNA in situ) PMID:14681479
- Atp6v1f: (TS22, RNA in situ) PMID:14681479
- Atp6v1g1: (TS22, RNA in situ) PMID:14681479
- Atp7b: (TS22, RNA in situ) PMID:14681479
- Atp8a1: (TS22, RNA in situ) PMID:14681479
- Atrx: (TS22, RNA in situ) PMID:14681479
- Aurkaip1: (TS22, RNA in situ) PMID:14681479
- Aurkb: (TS22, RNA in situ) PMID:14681479
- Auts2: (TS22, RNA in situ) PMID:14681479
- B3galnt1: (TS22, RNA in situ) PMID:14681479
- B3gnt7: (TS22, RNA in situ) PMID:14681479
- B4galnt1: (TS22, RNA in situ) PMID:14681479
- B4galt1: (TS22, RNA in situ) PMID:14681479
- Bach1: (TS22, RNA in situ) PMID:14681479
- Bcat2: (TS22, RNA in situ) PMID:14681479
- Bckdhb (branched chain ketoacid dehydrogenase E1, beta polypeptide): (TS22, RNA in situ) PMID:14681479
- Bcl2a1a: (TS22, RNA in situ) PMID:14681479
- Bcl2a1b: (TS22, RNA in situ) PMID:14681479
- Bcl2a1d: (TS22, RNA in situ) PMID:14681479
- Bdh1: (TS22, RNA in situ) PMID:14681479
- Bdp1: (TS22, RNA in situ) PMID:14681479
- Birc5: (TS22, RNA in situ) PMID:14681479
- Bmal1: (TS23, RNA in situ) PMID:21267068
- Bmi1: (TS22, RNA in situ) PMID:14681479
- Bmp4 (bone morphogenetic protein 4): (TS22, RNA in situ) PMID:14681479
- Bmpr1a: (TS22, RNA in situ) PMID:14681479
- Bnip3l: (TS22, RNA in situ) PMID:14681479
- Brca1: (TS22, RNA in situ) PMID:14681479
- Brwd1: (TS22, RNA in situ) PMID:14681479
- Btf3: (TS22, RNA in situ) PMID:14681479
- Btf3l4 (basic transcription factor 3-like 4): (TS22, RNA in situ) PMID:14681479
- Btg3: (TS22, RNA in situ) PMID:14681479
- Bub1: (TS22, RNA in situ) PMID:14681479
- Bub1b (BUB1B, mitotic checkpoint serine/threonine kinase): (TS22, RNA in situ) PMID:14681479
- C1galt1: (TS22, RNA in situ) PMID:14681479
- Ca12: (TS22, RNA in situ) PMID:14681479
- Ca15: (TS22, RNA in situ) PMID:14681479
- Ca2: (TS22, RNA in situ) PMID:14681479
- Ca8: (TS22, RNA in situ) PMID:14681479
- Cad: (TS22, RNA in situ) PMID:14681479
- Calb1: (TS22, RNA in situ) PMID:14681479
- Calcb: (TS22, RNA in situ) PMID:14681479
- Calm1: (TS22, RNA in situ) PMID:14681479
- Calm2: (TS22, RNA in situ) PMID:14681479
- Calm3: (TS22, RNA in situ) PMID:14681479
- Camk2g: (TS22, RNA in situ) PMID:14681479
- Camp: (TS28, immunohistochemistry) PMID:9148921
- Cant1: (TS22, RNA in situ) PMID:14681479
- Cars1: (TS22, RNA in situ) PMID:14681479
- Cask: (TS22, RNA in situ) PMID:14681479
- Cat: (TS22, RNA in situ) PMID:14681479
- Cbfb: (TS22, RNA in situ) PMID:14681479
- Cbr1 (carbonyl reductase 1): (TS22, RNA in situ) PMID:14681479
- Cbx1: (TS22, RNA in situ) PMID:14681479
- Cbx5: (TS22, RNA in situ) PMID:14681479
- Ccn1 (cellular communication network factor 1): (TS22, RNA in situ) PMID:14681479
- Ccnd2: (TS22, RNA in situ) PMID:14681479
- Ccnl2: (TS22, RNA in situ) PMID:14681479
- Cd248: (TS24, immunohistochemistry) PMID:17628549
- Cd38: (TS22, RNA in situ) PMID:14681479
- Cd3e: (TS24, immunohistochemistry) PMID:17628549
- Cd4: (TS22, immunohistochemistry) PMID:27623309; (TS26, immunohistochemistry) PMID:32553167
- Cd81: (TS22, RNA in situ) PMID:14681479
- Cdc14a: (TS22, RNA in situ) PMID:14681479
- Cdca5: (TS22, RNA in situ) PMID:14681479
- Cdca7: (TS22, RNA in situ) PMID:14681479
- Cdh1 (cadherin 1): (TS22, RNA in situ) PMID:14681479
- Cdh10: (TS22, RNA in situ) PMID:14681479
- Cdh11: (TS22, RNA in situ) PMID:14681479
- Cdh2: (TS22, RNA in situ) PMID:14681479
- Cdh3: (TS22, RNA in situ) PMID:14681479
- Cdh4: (TS22, RNA in situ) PMID:14681479
- Cdh5: (TS22, RNA in situ) PMID:14681479
- Cdh6: (TS22, RNA in situ) PMID:14681479
- Cdh8: (TS22, RNA in situ) PMID:14681479
- Cdk1: (TS22, RNA in situ) PMID:14681479
- Cdk11b: (TS22, RNA in situ) PMID:14681479
- Cdk2: (TS22, RNA in situ) PMID:14681479
- Cdk4: (TS22, RNA in situ) PMID:14681479
- Cdkn1a: (TS22, RNA in situ) PMID:14681479
- Cdkn1c: (TS22, RNA in situ) PMID:14681479
- Cdo1: (TS22, RNA in situ) PMID:14681479
- Cds1: (TS22, RNA in situ) PMID:14681479
- Cerk: (TS22, RNA in situ) PMID:14681479
- Ces1c: (TS22, RNA in situ) PMID:14681479
- Ces1e: (TS22, RNA in situ) PMID:14681479
- Ces2g: (TS22, RNA in situ) PMID:14681479
- Chaf1b: (TS22, RNA in situ) PMID:14681479
- Chd2: (TS22, RNA in situ) PMID:14681479
- Chdh: (TS22, RNA in situ) PMID:14681479
- Chkb: (TS22, RNA in situ) PMID:14681479
- Chrnb2: (TS22, RNA in situ) PMID:14681479
- Chst11: (TS22, RNA in situ) PMID:14681479
- Chst15 (carbohydrate sulfotransferase 15): (TS22, RNA in situ) PMID:14681479
- Chst2: (TS22, RNA in situ) PMID:14681479
- Cited2: (TS22, RNA in situ) PMID:14681479
- Ckmt1: (TS22, RNA in situ) PMID:14681479
- Cldn8: (TS22, RNA in situ) PMID:14681479
- Clu: (TS22, RNA in situ) PMID:14681479
- Cmas (cytidine monophospho-N-acetylneuraminic acid synthetase): (TS22, RNA in situ) PMID:14681479
- Cnih1: (TS22, RNA in situ) PMID:14681479
- Cnot1: (TS22, RNA in situ) PMID:14681479
- Cnot6 (CCR4-NOT transcription complex, subunit 6): (TS22, RNA in situ) PMID:14681479
- Col18a1: (TS22, RNA in situ) PMID:14681479
- Col4a1: (TS22, RNA in situ) PMID:14681479
- Col6a1: (TS22, RNA in situ) PMID:14681479
- Comt: (TS22, RNA in situ) PMID:14681479
- Copg1: (TS22, RNA in situ) PMID:14681479
- Cops2: (TS22, RNA in situ) PMID:14681479
- Cox4i1: (TS22, RNA in situ) PMID:14681479
- Cox4i2: (TS22, RNA in situ) PMID:14681479
- Cox5a: (TS22, RNA in situ) PMID:14681479
- Cox5b: (TS22, RNA in situ) PMID:14681479
- Cox5b-ps: (TS22, RNA in situ) PMID:14681479
- Cox6a1: (TS22, RNA in situ) PMID:14681479
- Cox6b1: (TS22, RNA in situ) PMID:14681479
- Cox6c: (TS22, RNA in situ) PMID:14681479
- Cox7a2: (TS22, RNA in situ) PMID:14681479
- Cox7b: (TS22, RNA in situ) PMID:14681479
- Cox7c: (TS22, RNA in situ) PMID:14681479
- Cox8a: (TS22, RNA in situ) PMID:14681479
- Coxfa4: (TS22, RNA in situ) PMID:14681479
- Cpd: (TS22, RNA in situ) PMID:14681479
- Cpt1a (carnitine palmitoyltransferase 1a, liver): (TS22, RNA in situ) PMID:14681479
- Cpt2: (TS22, RNA in situ) PMID:14681479
- Cpxm1: (TS22, RNA in situ) PMID:14681479
- Crabp1: (TS22, RNA in situ) PMID:14681479
- Crb1: (TS22, RNA in situ) PMID:14681479
- Crls1 (cardiolipin synthase 1): (TS22, RNA in situ) PMID:14681479
- Cryl1: (TS22, RNA in situ) PMID:14681479
- Cryzl1: (TS22, RNA in situ) PMID:14681479
- Cs: (TS22, RNA in situ) PMID:14681479
- Csgalnact1 (chondroitin sulfate N-acetylgalactosaminyltransferase 1): (TS22, RNA in situ) PMID:14681479
- Csl: (TS22, RNA in situ) PMID:14681479
- Csnk2a1: (TS22, RNA in situ) PMID:14681479
- Csnk2a2 (casein kinase 2, alpha prime polypeptide): (TS22, RNA in situ) PMID:14681479
- Csrp1: (TS22, RNA in situ) PMID:14681479
- Cstb: (TS22, RNA in situ) PMID:14681479
- Ctnna1: (TS22, RNA in situ) PMID:14681479
- Ctnna2: (TS22, RNA in situ) PMID:14681479
- Ctnnb1: (TS22, RNA in situ) PMID:14681479
- Ctps1: (TS22, RNA in situ) PMID:14681479
- Ctps2: (TS22, RNA in situ) PMID:14681479
- Ctsl: (TS22, RNA in situ) PMID:14681479
- Cux1 (cut-like homeobox 1): (TS22, RNA in situ) PMID:14681479
- Cxcl10: (TS22, RNA in situ) PMID:14681479
- Cxcl12: (TS22, RNA in situ) PMID:14681479
- Cyc1: (TS22, RNA in situ) PMID:14681479
- Cyp26b1: (TS22, RNA in situ) PMID:14681479
- Cyp3a11: (TS22, RNA in situ) PMID:14681479
- Cyp4f13: (TS22, RNA in situ) PMID:14681479
- D16Ertd472e (DNA segment, Chr 16, ERATO Doi 472, expressed): (TS22, RNA in situ) PMID:14681479
- Dars1: (TS22, RNA in situ) PMID:14681479
- Dars2: (TS22, RNA in situ) PMID:14681479
- Dazap1: (TS22, RNA in situ) PMID:14681479
- Dbt: (TS22, RNA in situ) PMID:14681479
- Dck: (TS22, RNA in situ) PMID:14681479
- Dclk2: (TS22, RNA in situ) PMID:14681479
- Dcn: (TS22, RNA in situ) PMID:14681479
- Dctd: (TS22, RNA in situ) PMID:14681479
- Ddah2: (TS22, RNA in situ) PMID:14681479
- Ddx3x: (TS22, RNA in situ) PMID:14681479
- Ddx5: (TS22, RNA in situ) PMID:14681479
- Degs1: (TS22, RNA in situ) PMID:14681479
- Dgka (diacylglycerol kinase, alpha): (TS22, RNA in situ) PMID:14681479
- Dgkz: (TS22, RNA in situ) PMID:14681479
- Dhcr24: (TS22, RNA in situ) PMID:14681479
- Dhfr: (TS22, RNA in situ) PMID:14681479
- Dicer1: (TS22, RNA in situ) PMID:14681479
- Dkk4: (TS22, RNA in situ) PMID:14681479
- Dld (dihydrolipoamide dehydrogenase): (TS22, RNA in situ) PMID:14681479
- Dlk1: (TS22, RNA in situ) PMID:14681479
- Dll1: (TS22, RNA in situ) PMID:14681479
- Dlst: (TS22, RNA in situ) PMID:14681479
- Dlx1: (TS22, RNA in situ) PMID:14681479
- Dlx3: (TS22, RNA in situ) PMID:14681479
- Dlx5: (TS22, RNA in situ) PMID:14681479
- Dlx6: (TS22, RNA in situ) PMID:14681479
- Dmrta2: (TS22, RNA in situ) PMID:14681479
- Dnajc16: (TS22, RNA in situ) PMID:14681479
- Dnmt1: (TS22, RNA in situ) PMID:14681479
- Dnmt3b (DNA methyltransferase 3B): (TS22, RNA in situ) PMID:14681479
- Dpf2: (TS22, RNA in situ) PMID:14681479
- Dpm1: (TS22, RNA in situ) PMID:14681479
- Dpyd: (TS22, RNA in situ) PMID:14681479
- Drd2: (TS22, RNA in situ) PMID:14681479
- Drg1: (TS22, RNA in situ) PMID:14681479
- Dtd1: (TS22, RNA in situ) PMID:14681479
- Dtx1: (TS22, RNA in situ) PMID:14681479
- Dtymk: (TS22, RNA in situ) PMID:14681479
- Dusp1: (TS22, RNA in situ) PMID:14681479
- Dusp10: (TS22, RNA in situ) PMID:14681479
- Dusp14: (TS22, RNA in situ) PMID:14681479
- Dusp16: (TS22, RNA in situ) PMID:14681479
- Dusp22: (TS22, RNA in situ) PMID:14681479
- Dusp7: (TS22, RNA in situ) PMID:14681479
- E2f3: (TS22, RNA in situ) PMID:14681479
- E2f4: (TS22, RNA in situ) PMID:14681479
- Ebf1: (TS22, RNA in situ) PMID:14681479
- Echdc2: (TS22, RNA in situ) PMID:14681479
- Echs1: (TS22, RNA in situ) PMID:14681479
- Efna1: (TS22, RNA in situ) PMID:14681479
- Efna3: (TS22, RNA in situ) PMID:14681479
- Efna5 (ephrin A5): (TS22, RNA in situ) PMID:14681479
- Efnb1: (TS22, RNA in situ) PMID:14681479
- Ehhadh: (TS22, RNA in situ) PMID:14681479
- Ehmt2: (TS22, RNA in situ) PMID:14681479
- Elf1: (TS22, RNA in situ) PMID:14681479
- Elf2: (TS22, RNA in situ) PMID:14681479
- Elf4: (TS22, RNA in situ) PMID:14681479
- Elk3: (TS22, RNA in situ) PMID:14681479
- Elovl5: (TS22, RNA in situ) PMID:14681479
- Elovl6: (TS22, RNA in situ) PMID:14681479
- En1: (TS22, RNA in situ) PMID:14681479
- Enc1: (TS22, RNA in situ) PMID:14681479
- Eno1: (TS22, RNA in situ) PMID:14681479
- Enoph1: (TS22, RNA in situ) PMID:14681479
- Enpp2: (TS22, RNA in situ) PMID:14681479
- Entpd3: (TS22, RNA in situ) PMID:14681479
- Epcam: (TS22, RNA in situ) PMID:14681479
- Epha3: (TS22, RNA in situ) PMID:14681479
- Epha4: (TS22, RNA in situ) PMID:14681479
- Ephb6: (TS22, RNA in situ) PMID:14681479
- Ephx2: (TS22, RNA in situ) PMID:14681479
- Eprs1: (TS22, RNA in situ) PMID:14681479
- Eps8l3: (TS22, RNA in situ) PMID:14681479
- Erg (ETS transcription factor): (TS22, RNA in situ) PMID:14681479
- Erh: (TS22, RNA in situ) PMID:14681479
- Esco2: (TS22, RNA in situ) PMID:14681479
- Esd: (TS22, RNA in situ) PMID:14681479
- Espl1: (TS22, RNA in situ) PMID:14681479
- Esr1: (TS22, RNA in situ) PMID:14681479
- Etfa (electron transferring flavoprotein, alpha polypeptide): (TS22, RNA in situ) PMID:14681479
- Etfdh: (TS22, RNA in situ) PMID:14681479
- Ets1: (TS22, RNA in situ) PMID:14681479
- Etv6 (ets variant 6): (TS22, RNA in situ) PMID:14681479
- Ext2: (TS22, RNA in situ) PMID:14681479
- Extl3: (TS22, RNA in situ) PMID:14681479
- Ezr: (TS22, RNA in situ) PMID:14681479
- Fah: (TS22, RNA in situ) PMID:14681479
- Fam114a2: (TS22, RNA in situ) PMID:14681479
- Fars2: (TS22, RNA in situ) PMID:14681479
- Farsa: (TS22, RNA in situ) PMID:14681479
- Farsb: (TS22, RNA in situ) PMID:14681479
- Fasn: (TS22, RNA in situ) PMID:14681479
- Fbp1: (TS22, RNA in situ) PMID:14681479
- Fdps: (TS22, RNA in situ) PMID:14681479
- Fgf1: (TS22, RNA in situ) PMID:14681479
- Fgf10 (fibroblast growth factor 10): (TS22, RNA in situ) PMID:14681479
- Fgf11: (TS22, RNA in situ) PMID:14681479
- Fgf14: (TS22, RNA in situ) PMID:14681479
- Fgf3: (TS22, RNA in situ) PMID:14681479
- Fgf9: (TS22, RNA in situ) PMID:14681479
- Fgfr1 (fibroblast growth factor receptor 1): (TS22, RNA in situ) PMID:14681479
- Fgfr2: (TS22, RNA in situ) PMID:14681479
- Fgfr3: (TS22, RNA in situ) PMID:14681479
- Fgfr4 (fibroblast growth factor receptor 4): (TS22, RNA in situ) PMID:14681479
- Fh1: (TS22, RNA in situ) PMID:14681479
- Fkbp3: (TS22, RNA in situ) PMID:14681479
- Flot1: (TS22, RNA in situ) PMID:14681479
- Foxe3: (TS22, RNA in situ) PMID:14681479
- Foxi1: (TS22, RNA in situ) PMID:14681479
- Foxm1 (forkhead box M1): (TS22, RNA in situ) PMID:14681479
- Foxo3: (TS22, RNA in situ) PMID:14681479
- Frat2: (TS22, RNA in situ) PMID:14681479
- Frzb: (TS22, RNA in situ) PMID:14681479
- Fth1: (TS22, RNA in situ) PMID:14681479
- Fubp3: (TS22, RNA in situ) PMID:14681479
- Fyn: (TS22, RNA in situ) PMID:14681479
- Fzd2: (TS22, RNA in situ) PMID:14681479
- Fzd3: (TS22, RNA in situ) PMID:14681479
- Fzd4: (TS22, RNA in situ) PMID:14681479
- Fzd6: (TS22, RNA in situ) PMID:14681479
- G3bp1 (G3BP stress granule assembly factor 1): (TS22, RNA in situ) PMID:14681479
- Gabpa (GA repeat binding protein, alpha): (TS22, RNA in situ) PMID:14681479
- Gabrb1: (TS22, RNA in situ) PMID:14681479
- Gadd45g: (TS22, RNA in situ) PMID:14681479
- Galk1: (TS22, RNA in situ) PMID:14681479
- Galk2: (TS22, RNA in situ) PMID:14681479
- Galnt1: (TS22, RNA in situ) PMID:14681479
- Galnt12: (TS22, RNA in situ) PMID:14681479
- Galnt17: (TS22, RNA in situ) PMID:14681479
- Galnt18: (TS22, RNA in situ) PMID:14681479
- Ganab: (TS22, RNA in situ) PMID:14681479
- Gapdh: (TS22, RNA in situ) PMID:14681479
- Gars1: (TS22, RNA in situ) PMID:14681479
- Gart: (TS22, RNA in situ) PMID:14681479
- Gas1: (TS22, RNA in situ) PMID:14681479
- Gas5: (TS22, RNA in situ) PMID:14681479
- Gata1: (TS22, RNA in situ) PMID:14681479
- Gata2: (TS22, RNA in situ) PMID:14681479
- Gata3: (TS22, RNA in situ) PMID:14681479
- Gatm: (TS22, RNA in situ) PMID:14681479
- Gcat: (TS22, RNA in situ) PMID:14681479
- Gch1 (GTP cyclohydrolase 1): (TS22, RNA in situ) PMID:14681479
- Gclc: (TS22, RNA in situ) PMID:14681479
- Gcsh: (TS22, RNA in situ) PMID:14681479
- Gdi2: (TS22, RNA in situ) PMID:14681479
- Gfap: (TS22, RNA in situ) PMID:14681479
- Ghitm: (TS22, RNA in situ) PMID:14681479
- Gins1: (TS22, RNA in situ) PMID:14681479
- Gja1: (TS22, RNA in situ) PMID:14681479
- Gjb2: (TS22, RNA in situ) PMID:14681479
- Glb1: (TS22, RNA in situ) PMID:14681479
- Glrb: (TS22, RNA in situ) PMID:14681479
- Glud1: (TS22, RNA in situ) PMID:14681479
- Glul: (TS22, RNA in situ) PMID:14681479
- Gm20186: (TS22, RNA in situ) PMID:14681479
- Gmds: (TS22, RNA in situ) PMID:14681479
- Gmppb (GDP-mannose pyrophosphorylase B): (TS22, RNA in situ) PMID:14681479
- Gmpr: (TS22, RNA in situ) PMID:14681479
- Gmpr2: (TS22, RNA in situ) PMID:14681479
- Gmps: (TS22, RNA in situ) PMID:14681479
- Gnai2: (TS22, RNA in situ) PMID:14681479
- Gnao1: (TS22, RNA in situ) PMID:14681479
- Gne: (TS22, RNA in situ) PMID:14681479
- Gnpat: (TS22, RNA in situ) PMID:14681479
- Gnpnat1: (TS22, RNA in situ) PMID:14681479
- Golga4 (golgin A4): (TS22, RNA in situ) PMID:14681479
- Got1: (TS22, RNA in situ) PMID:14681479
- Got2 (glutamatic-oxaloacetic transaminase 2, mitochondrial): (TS22, RNA in situ) PMID:14681479
- Gpd2: (TS22, RNA in situ) PMID:14681479
- Gpi1 (glucose-6-phosphate isomerase 1): (TS22, RNA in situ) PMID:14681479
- Gpr101: (TS22, RNA in situ) PMID:14681479
- Gpx1: (TS22, RNA in situ) PMID:14681479
- Gpx3: (TS22, RNA in situ) PMID:14681479
- Gpx4: (TS22, RNA in situ) PMID:14681479
- Gpx6: (TS22, RNA in situ) PMID:14681479
- Gpx7: (TS22, RNA in situ) PMID:14681479
- Grhl2: (TS22, RNA in situ) PMID:14681479
- Gsn: (TS22, RNA in situ) PMID:14681479
- Gss: (TS22, RNA in situ) PMID:14681479
- Gsta1: (TS22, RNA in situ) PMID:14681479
- Gsta13: (TS22, RNA in situ) PMID:14681479
- Gsta2 (glutathione S-transferase, alpha 2 (Yc2)): (TS22, RNA in situ) PMID:14681479
- Gsta4: (TS22, RNA in situ) PMID:14681479
- Gstm1: (TS22, RNA in situ) PMID:14681479
- Gstm2: (TS22, RNA in situ) PMID:14681479
- Gstm4: (TS22, RNA in situ) PMID:14681479
- Gstm7: (TS22, RNA in situ) PMID:14681479
- Gsto2: (TS22, RNA in situ) PMID:14681479
- Gstp1: (TS22, RNA in situ) PMID:14681479
- Gstz1: (TS22, RNA in situ) PMID:14681479
- Gtf2e1: (TS22, RNA in situ) PMID:14681479
- Gtf3c2: (TS22, RNA in situ) PMID:14681479
- Gucy1a1: (TS22, RNA in situ) PMID:14681479
- Gucy1b1: (TS22, RNA in situ) PMID:14681479
- Guk1: (TS22, RNA in situ) PMID:14681479
- Gusb: (TS22, RNA in situ) PMID:14681479
- Gyg1: (TS22, RNA in situ) PMID:14681479
- Gys1: (TS22, RNA in situ) PMID:14681479
- H2bc4 (H2B clustered histone 4): (TS22, RNA in situ) PMID:14681479
- Hadh: (TS22, RNA in situ) PMID:14681479
- Hadha: (TS22, RNA in situ) PMID:14681479
- Hagh: (TS22, RNA in situ) PMID:14681479
- Hars1: (TS22, RNA in situ) PMID:14681479
- Has3: (TS22, RNA in situ) PMID:14681479
- Haus6: (TS22, RNA in situ) PMID:14681479
- Hdc: (TS22, RNA in situ) PMID:14681479
- Helz2 (helicase with zinc finger 2, transcriptional coactivator): (TS22, RNA in situ) PMID:14681479
- Hes6: (TS22, RNA in situ) PMID:14681479
- Hgd: (TS22, RNA in situ) PMID:14681479
- Hipk2: (TS22, RNA in situ) PMID:14681479
- Hk1: (TS22, RNA in situ) PMID:14681479
- Hmbs: (TS22, RNA in situ) PMID:14681479
- Hmgcs1: (TS22, RNA in situ) PMID:14681479
- Hmgcs2: (TS22, RNA in situ) PMID:14681479
- Hmgn1: (TS22, RNA in situ) PMID:14681479
- Hmox1: (TS22, RNA in situ) PMID:14681479
- Hmox2: (TS22, RNA in situ) PMID:14681479
- Hnf4a: (TS22, RNA in situ) PMID:14681479
- Hnrnpdl: (TS22, RNA in situ) PMID:14681479
- Hoxa2: (TS22, RNA in situ) PMID:14681479
- Hpgd (hydroxyprostaglandin dehydrogenase 15 (NAD)): (TS22, RNA in situ) PMID:14681479
- Hpgds: (TS22, RNA in situ) PMID:14681479
- Hprt1: (TS22, RNA in situ) PMID:14681479
- Hs6st1 (heparan sulfate 6-O-sulfotransferase 1): (TS22, RNA in situ) PMID:14681479
- Hsd11b1: (TS22, RNA in situ) PMID:14681479
- Hsd11b2: (TS22, RNA in situ) PMID:14681479
- Hsd17b10: (TS22, RNA in situ) PMID:14681479
- Hsd17b12: (TS22, RNA in situ) PMID:14681479
- Hsd3b4: (TS22, RNA in situ) PMID:14681479
- Hsd3b6: (TS22, RNA in situ) PMID:14681479
- Hsd3b8: (TS22, RNA in situ) PMID:14681479
- Hsd3b9: (TS22, RNA in situ) PMID:14681479
- Hspb8: (TS22, RNA in situ) PMID:14681479
- Hyal3: (TS22, RNA in situ) PMID:14681479
- Iars1: (TS22, RNA in situ) PMID:14681479
- Iars2: (TS22, RNA in situ) PMID:14681479
- Icmt: (TS22, RNA in situ) PMID:14681479
- Ide: (TS22, RNA in situ) PMID:14681479
- Idh1: (TS22, RNA in situ) PMID:14681479
- Idh2: (TS22, RNA in situ) PMID:14681479
- Idh3a (isocitrate dehydrogenase 3 (NAD+) alpha): (TS22, RNA in situ) PMID:14681479
- Idh3b: (TS22, RNA in situ) PMID:14681479
- Idh3g: (TS22, RNA in situ) PMID:14681479
- Idi1 (isopentenyl-diphosphate delta isomerase): (TS22, RNA in situ) PMID:14681479
- Ifi205: (TS22, RNA in situ) PMID:14681479
- Ifi211: (TS22, RNA in situ) PMID:14681479
- Ifngr2: (TS22, RNA in situ) PMID:14681479
- Igf2: (TS22, RNA in situ) PMID:14681479
- Igtp: (TS22, RNA in situ) PMID:14681479
- Iigp1: (TS22, RNA in situ) PMID:14681479
- Ikzf1: (TS22, RNA in situ) PMID:14681479
- Il10rb: (TS22, RNA in situ) PMID:14681479
- Il2rb: (TS20, RNA in situ) PMID:8547641
- Il7r: (TS23, immunohistochemistry) PMID:22354913
- Impa1: (TS22, RNA in situ) PMID:14681479
- Impa2 (inositol monophosphatase 2): (TS22, RNA in situ) PMID:14681479
- Impdh2: (TS22, RNA in situ) PMID:14681479
- Ip6k1: (TS22, RNA in situ) PMID:14681479
- Ippk: (TS22, RNA in situ) PMID:14681479
- Irx3: (TS22, RNA in situ) PMID:14681479
- Isl1: (TS22, RNA in situ) PMID:14681479
- Itga3: (TS22, RNA in situ) PMID:14681479
- Itga4: (TS22, RNA in situ) PMID:14681479
- Itgax: (TS24, immunohistochemistry) PMID:17628549
- Itgb2: (TS22, RNA in situ) PMID:14681479
- Itpa: (TS22, RNA in situ) PMID:14681479
- Itpk1: (TS22, RNA in situ) PMID:14681479
- Itsn1: (TS22, RNA in situ) PMID:14681479
- Ivd: (TS22, RNA in situ) PMID:14681479
- Jade3: (TS22, RNA in situ) PMID:14681479
- Jarid2: (TS22, RNA in situ) PMID:14681479
- Jun: (TS22, RNA in situ) PMID:14681479
- Kars1 (lysyl-tRNA synthetase 1): (TS22, RNA in situ) PMID:14681479
- Kcnj15: (TS22, RNA in situ) PMID:14681479
- Kcnj6 (potassium inwardly-rectifying channel, subfamily J, member 6): (TS22, RNA in situ) PMID:14681479
- Kcnn4: (TS22, RNA in situ) PMID:14681479

Structure: hemolymphoid system
Identifier: EMAPA:18765
Parent terms: is a organ system
Child terms with annotated genes: thymus primordium (2217); lymphatic system (322); spleen primordium (459); hemolymphoid system gland (4208); spleen (3443); thymus (2807); hematopoietic system (798); lymph node (755)
